proton transmembrane transport
Bos taurus, Gene Ontology annotations

The directed movement of a proton across a membrane.

Identifier: GO:1902600
Synonyms: hydrogen ion transmembrane transport; hydrogen transmembrane transport
Parent terms: is a monoatomic cation transmembrane transport
Child terms with annotated genes: energy coupled proton transmembrane transport, against electrochemical gradient (4); synaptic vesicle lumen acidification (9)
Aspect: biological process
Evidence codes: IBA biological aspect of ancestor; IC inferred by curator; IDA direct assay; IEA electronic annotation; ISS sequence or structural similarity

Genes annotated directly (22):
- ATP5F1D (ATP synthase F1 subunit delta): acts upstream of or within, IDA PMID:1827992
- ATP5MC1 (ATP synthase membrane subunit c locus 1): involved in, IEA; ISS
- ATP6 (ATP synthase F0 subunit 6): involved in, ISS; IEA
- ATP6AP2 (ATPase H+ transporting accessory protein 2): involved in, IC PMID:32764564
- ATP6V0A1 (ATPase H+ transporting V0 subunit a1): involved in, IC PMID:32764564; IEA
- ATP6V0B (ATPase H+ transporting V0 subunit b): involved in, IC PMID:32764564; IEA
- ATP6V0C (ATPase H+ transporting V0 subunit c): involved in, IC PMID:32764564; IEA
- ATP6V0D1 (ATPase H+ transporting V0 subunit d1): involved in, IC PMID:32764564; IEA
- ATP6V0E2 (ATPase H+ transporting V0 subunit e2): involved in, IC PMID:32764564; IEA; IBA
- ATP6V1A (ATPase H+ transporting V1 subunit A): involved in, IC PMID:32764564; IEA; IBA
- ATP6V1B1 (ATPase H+ transporting V1 subunit B1): involved in, IEA; IBA; ISS PMID:14585495
- ATP6V1B2 (ATPase H+ transporting V1 subunit B2): involved in, IC PMID:32764564; IEA; IBA
- ATP6V1C1 (ATPase H+ transporting V1 subunit C1): involved in, IC PMID:32764564; IEA
- ATP6V1D (ATPase H+ transporting V1 subunit D): involved in, IC PMID:32764564
- ATP6V1E1 (ATPase H+ transporting V1 subunit E1): involved in, IC PMID:32764564; IEA; IBA
- ATP6V1F (ATPase H+ transporting V1 subunit F): involved in, IC PMID:32764564; IEA
- ATP6V1G2 (ATPase H+ transporting V1 subunit G2): involved in, IC PMID:32764564; IEA
- ATP6V1H (ATPase H+ transporting V1 subunit H): involved in, IC PMID:32764564; IEA
- RNASEK (ribonuclease K): involved in, IC PMID:32764564; ISS; IBA
- SLC36A2 (solute carrier family 36 member 2): involved in, IBA
- TMEM175 (transmembrane protein 175): involved in, IEA; ISS
- UCP1 (uncoupling protein 1): involved in, IEA; ISS

Genes annotated directly: involved in, IEA (100):
A0AAA9S5Y6, A0AAA9SEY3, A0AAA9TVX6, A0ABI0NZB8, ASIC5, ATP12A, ATP4A, ATP5F1A, ATP5F1B, ATP5MC2, ATP5MC3, ATP5ME, ATP5MG, ATP5PB, ATP5PD, ATP5PF, ATP6V0D2, ATP6V1C2, ATP6V1G1, ATP6V1G3, ATP8, CLCN3, CLCN7, COX1, COX2,
COX3, COX4I2, COX5A, CTNS, CYC1, CYTB, G3MZB6, LETM1, LOC101906916, LOC132345191, LOC518911, LOC788745, MT-CO1, MT-CO3, MT-ND1, ND1, ND2, ND3, ND4L, ND6, NDUFA10, NDUFA13, NDUFAB1, NDUFB7, NDUFS1,
NDUFS2, NDUFS3, NDUFS4, NDUFS8, NDUFV1, NDUFV2, NNT, NOX5, OTOP3, SLC11A1, SLC15A4, SLC16A1, SLC17A6, SLC17A7, SLC18A2, SLC18A3, SLC25A11, SLC25A12, SLC25A13, SLC25A14, SLC25A22, SLC25A3, SLC25A4, SLC25A5, SLC26A11,
SLC32A1, SLC36A1, SLC46A1, SLC47A1, SLC47A2, SLC4A11, SLC7A11, SLC9A1, SLC9A2, SLC9A3, SLC9A4, SLC9A5, SLC9A6, SLC9A7, SLC9A8, SLC9A9, SLC9B1, SLC9B2, SLC9C1, SLC9D1, STING1, TCIRG1, UCP2, UCP3, UQCRFS1

Genes annotated directly: involved in, IEA; IBA (8):
LOC101905465, ATP6V1E2, HVCN1, ATP6V0A2, ATP6V0A4, ATP6V0E1, OTOP1, OTOP2

Further genes annotated to more specific terms (4):
ND4, MT-ND5, ND5, NDUFS7
